Compound: metyrapone
Species: Homo sapiens
Database: DSigDB
Evidence: ChEMBL activity

Targets (1):
- CYP3A4 (cytochrome P450 family 3 subfamily A member 4): Potency 1258.9 nM; AC50 1258.93 nM
